Regulator: SOS2 (SOS Ras/Rho guanine nucleotide exchange factor 2)
Species: Homo sapiens
Database: RegNetwork

Targets (11):
SPRY4, CCND3, CCND2, BCL2L1, MYC, SPRY3, CCND1, SPRY1, SPRED2, SPRED1, SPRY2
